# Bacterial enteritis

Organism: Homo sapiens
Source: Enrichr library PheWeb 2019
Set type: genes mapped to variants associated with a trait
Resource: http://pheweb.sph.umich.edu/

Genes (22):
- AKR1E2 (aldo-keto reductase family 1 member E2)
- AL117190.3
- C1ORF134
- CAMK1D (calcium/calmodulin dependent protein kinase ID)
- CD96 (CD96 molecule)
- CNTN4 (contactin 4)
- GRM8 (glutamate metabotropic receptor 8)
- HRH4 (histamine receptor H4)
- HSD17B10 (hydroxysteroid 17-beta dehydrogenase 10)
- HUWE1 (HECT, UBA and WWE domain containing E3 ubiquitin protein ligase 1)
- KCNH5 (potassium voltage-gated channel subfamily H member 5)
- KCNJ2 (potassium inwardly rectifying channel subfamily J member 2)
- KIAA1217 (KIAA1217)
- LMO4 (LIM domain only 4)
- LRRC4C (leucine rich repeat containing 4C)
- MTRNR2L12 (MT-RNR2 like 12 (pseudogene))
- NECTIN3 (nectin cell adhesion molecule 3)
- OR9G1 (olfactory receptor family 9 subfamily G member 1)
- PDE4D (phosphodiesterase 4D)
- PXDC1 (PX domain containing 1)
- SNX7 (sorting nexin 7)
- TJP1 (tight junction protein 1)
